microRNA set: GACGCCC
Species: Homo sapiens
Database: miEAA, miRBase Seed family mature

microRNAs (1):
- hsa-miR-6786-3p
